Organism: Candida parapsilosis CDC317
Source: Gene Ontology annotations
Aspect: biological process
Evidence codes: IEA electronic annotation

Genes annotated directly (1):
- CDC39 (CCR4-NOT core subunit): acts upstream of or within, IEA

Further genes annotated to more specific terms (4):
- HOG1 (mitogen-activated protein kinase)
- GCN2 (serine/threonine-protein kinase)
- GCN1 (Gcn1p)
- DED1 (DEAD-box ATP-dependent RNA helicase)

GO term: negative regulation of translation
Any process that stops, prevents, or reduces the frequency, rate or extent of the chemical reactions and pathways resulting in the formation of proteins by the translation of mRNA or circRNA.
Identifier: GO:0017148
Synonyms: down regulation of protein biosynthetic process; down-regulation of protein biosynthetic process; downregulation of protein biosynthetic process; negative regulation of protein anabolism; negative regulation of protein biosynthesis; negative regulation of protein biosynthetic process
Parent terms: is a regulation of translation; is a negative regulation of gene expression; is a negative regulation of protein metabolic process
Regulates: negatively regulates translation
Child terms with annotated genes: negative regulation of translation in response to stress (3); negative regulation of translational initiation (4)
